BAZ2B (bromodomain adjacent to zinc finger domain 2B)
Homo sapiens, ChEA3 tissue library, upper GI

Content: genes co-expressed with the factor in samples of this tissue

Co-expressed genes (300):
ZEB2, MBD5, VCAN, PCDH18, COL14A1, RP11-124L9.2, NKTR, ARHGAP15, AMOT, NCKAP5, CDH11, SHPRH, PNISR, BDP1, CCDC88A, DPY19L3, INTU, FAT4, PGM5P2, COLEC12, MTRNR2L12, ADD3, ROBO2, COL21A1, TFPI,
ARHGAP28, MIPOL1, NBPF19, SHISAL2A, AP000769.1, TMEM192, MDM4, ZNF626, SLITRK6, DACH2, NOPCHAP1, RPAP2, VCAM1, ZSCAN30, RPL15, FRK, TIA1, SEPTIN11, XAF1, CCND2, CYB5R5, ZNF37A, ZNF445, TBC1D8B, ZNF280D,
ZNF470, ZNF471, SYT15, PEG10, FAM228B, N4BP2L2, CACNB4, LRRC17, RPL31, NREP, BLMH, TMEM45A, EEA1, ABI3BP, CTB-167G5.6, RPS2P1, F2R, TTC3, KYNU, NBEA, SCD5, MTRFR, JMJD1C, LAMA4, HTN1,
RBM12B, ATM, RP11-484L7.2, ADAMTSL1, LYRM7, ASB4, FOXF1, SBF2, HNRNPDL, ATRX, FMNL3, HHIP, PROM1, RPL34, CLN5, TCF21, PUS7L, RBM39, BRWD1, SYTL2, ZNF486, PIEZO2, CCDC125, SIPA1L2, DDHD1,
NAV3, CLEC2D, EPB41L2, RHOBTB3, KNOP1, DENND4A, ATXN3, AC073072.1, PTCH2, DDX18P1, RPL32P3, PDS5B, CCDC144BP, GSG1, PBX1, PCDH7, FOLH1, VPS13B, POLK, COL5A2, IGDCC4, CNTLN, RP11-254A17.1, CNKSR3, PDGFRA,
SYT12, RIF1, NFIB, PARP15, NFX1, CNTN5, HCN1, POGZ, COL1A2, USP33, ICE2, SLC22A25, OLA1P3, ST8SIA1, MRPS5, FILIP1L, CDKL5, DNAJC5B, NBPF14, NAV1, LRP6, TCF4, TBC1D32, FBXO15, RIOK2,
FMNL2, ATG10, NPHP3, KCNT2, CDKL1, LCLAT1, CFLAR, AP000857.2, PRAMEF1, MYO9A, FBN1, DST, RP11-7F18.1, KPNA5, SMAD2, ARMCX1, MRPS18C, NR2F2, KCNV1, ZNF721, SHISA9, CCDC144A, RPL22, EXTL2, ZNF114,
MCF2L2, GPR137C, MTRNR2L11, ASTN2, TCF23, PCDHGA6, ZNF788P, FAM204A, RP3-425C14.6, GPALPP1, MLH3, CPQ, RPS6KA5, WDPCP, SLTM, FSIP2, PKN2, TRIP11, ZNF347, OPHN1, ARID4B, PCNX4, ZNF493, NIFKP1, KIAA1328,
PLEKHA5, ZNF154, APPBP2, SPATA6L, CTD-2514C3.1, ADAM32, RP11-160H12.3, RP11-432M8.18, NDUFA9, RUFY3, PCDH9, OR7E129P, GADL1, ZNF519, CDK6, RP3-477M7.5, SULT1B1, COL5A1, SPTLC3, PEG3, AL023806.1, FNDC3B, SNRPF, TAS2R30, SENP6,
MAB21L3, DDR2, HELLS, SSBP2, TMTC2, C2orf68, PABPC4L, HEPH, RP1-223H12.5, RP3-432I18.1, F2RL3, ORC4, C14orf39, ZNF430, HOXA5, PTPRD, RPL21P10, KCNB1, ANKRD12, SLC9A4, RPL26P31, ZNF37BP, SLC19A4P, SEMA6A, SCAF11,
ZC3H11D, ZNF562, KAT6B, CCDC80, ZNF644, NALCN, COL3A1, DOCK7, KCNS2, SOD2, FAM241A, MTND4P30, LTBP4, EYS, MMS22L, C4BPB, CYP46A1, PTCH1, MYO16, NBEAP1, CLK1, RBM26, B3GAT1, TVP23A, THUMPD1,
ZNF785, MKLN1, RPS25, MMP23B, C1orf21, CACNG8, PCDHA4, CCDC169, GPC6, MGA, NCAM1, CWC25, ARID4A, TERF1, TCEAL8, VPS36, HMGB1P24, SETP17, NR2F1, OR7E121P, SVBP, TBX2, CFAP69, RP11-313M3.1, DLC1
